Organism: Homo sapiens
Source: Enrichr library Reactome 2022
Set type: genes taking part in a curated pathway
Resource: https://reactome.org/download-data

Genes (69):
NPAS2 CSNK1D NOCT PPARGC1A BMAL2 MBD4 SIRT1 CLOCK UBA52 RBM4 NCOA2 SERPINE1 PER2 HDAC3 NR3C1 TBL1X CARM1 HIF1A CRTC3 NCOR1 CUL1 CREBBP RORA CRY1 RNASE12
PER1 BHLHE40 UBC MEF2D BHLHE41 CREB1 FBXL3 HSD17B4 BTRC MEF2C UBB TBL1XR1 CPT1A PPP1CC ELOVL3 CHD9 CREM PPARA CRY2 LOC102724428 GDNF BMAL1 CSNK1E PPP1CA SKP1
NFIL3 EP300 NRIP1 NCOA6 LIN9 HELZ2 NLRP3 RXRA NR1D1 KLF15 PPP1CB NCOA1 SMARCD3 RPS27A NAMPT SREBF1 CRTC2 F7 CRTC1

Gene set: Circadian Clock R-HSA-400253
